# mifepristone

Organism: Homo sapiens
Source: DSigDB
Evidence: approved drug, ChEMBL activity

Targets (10):
- NFE2L2 (NFE2 like bZIP transcription factor 2): Potency 21689.9 nM; Potency 23109.3 nM
- NPSR1 (neuropeptide S receptor 1): Potency 12589.3 nM
- EHMT2 (euchromatic histone lysine methyltransferase 2): Potency 12589.3 nM; Potency 9466.2 nM; Potency 2818.4 nM
- CBX1 (chromobox 1): Potency 25118.9 nM
- MPHOSPH8 (M-phase phosphoprotein 8): Potency 11917.3 nM; Potency 15848.9 nM
- KDM4A (lysine demethylase 4A): Potency 15848.9 nM
- NR3C1 (nuclear receptor subfamily 3 group C member 1): Potency 25.1 nM
- BAZ2B (bromodomain adjacent to zinc finger domain 2B): Potency 12589.3 nM
- MTOR (mechanistic target of rapamycin kinase): Potency 11668.1 nM
- DRD1 (dopamine receptor D1): Potency 2310.8 nM
